catalytic activity
Candida parapsilosis CDC317, Gene Ontology annotations

Catalysis of a biochemical reaction at physiological temperatures. In biologically catalyzed reactions, the reactants are known as substrates, and the catalysts are naturally occurring macromolecular substances known as enzymes. Enzymes possess specific binding sites for substrates, and are usually composed wholly or largely of protein, but RNA that has catalytic activity (ribozyme) is often also regarded as enzymatic.

Identifier: GO:0003824
Synonyms: enzyme activity
Parent terms: is a molecular_function
Child terms with annotated genes: oxidoreductase activity (297); transferase activity (414); hydrolase activity (429); lyase activity (32); isomerase activity (46); ligase activity (55); demethylase activity (1); catalytic activity, acting on a protein (276); catalytic activity, acting on a nucleic acid (176); deacylase activity (20)
Aspect: molecular function
Further genes annotated only to more specific terms: 1220
Evidence codes: IEA electronic annotation

Genes annotated directly: enables, IEA (117):
CDC43, FUM12, CPAR2_401990, CPAR2_806850, HNT2, MET16, TPS2, CPAR2_204230, CPAR2_302570, CPAR2_807730, AIP2, EHD3, PNP1, CPAR2_205730, SPE3, PDC11, RAD2, ADE17, CPAR2_800370, CPAR2_207670, GPM2, CPAR2_107370, CPAR2_302400, ARO10, MIS11,
CPAR2_303420, CPAR2_109510, CPAR2_808070, RCL1, CPAR2_214120, LAB5, ROT2, GLN1, LEU4, CPAR2_406980, PEL1, FPH1, CPAR2_804960, PLD1, CPAR2_200750, CPAR2_601380, BAT21, FUM11, CPAR2_302050, CPAR2_804650, RAM1, CPAR2_202700, CPAR2_703830, PCT1, CPAR2_106310,
CPAR2_212310, ICL1, CPAR2_502510, GPM1, SPE1, CPAR2_700480, CPAR2_303130, CPAR2_807990, FCA1, CPAR2_209330, CPAR2_105770, LYS21, CPAR2_703320, APN2, SPO11, TKL1, ISC1, TPS1, CCR4, CPAR2_101140, FAD1, CPAR2_210710, MEU1, IMH3, NTG1,
HNT1, CPAR2_807740, LSC2, CPAR2_202640, MUQ1, TPS3, CPAR2_800750, CPAR2_703770, ELP3, ADE13, GAL10, ARO1, MLS1, LSC1, HYU1, BET2, PYC2, ARG4, OGG1, CPAR2_601650, PAN6, CPAR2_407440, GCS1, GLC3, ILV2,
HDX1, EXO1, LYS22, ILV3, BAT22, MIS12, LEU42, MET10, CDC19, DLD1, CPAR2_405780, PDB1, CPAR2_209220, AMS1, CPAR2_700470, PFK26, AAT21
